Free fatty acid receptors
Rattus norvegicus, Reactome, Enrichment Map gene sets

Identifier: 10185601
Note: members projected from human orthologs

Genes (3):
Ffar1, Ffar2, Ffar3
